epithelial structure maintenance (GO:0010669)
Rattus norvegicus, miEAA, GO Annotations indirect mature

microRNAs (1):
- rno-miR-133a-5p
